Gene set: Foot Ulcer
Species: Homo sapiens
Database: Harmonizome dataset DisGeNET Gene-Disease Associations
Link: https://www.disgenet.org/browser/0/1/0/C0085119
Set type: disease
Association: gene-disease associations curated from genetic association studies
Measurement: genetic association by data aggregation from genome-wide association and other genetic association studies

Genes (24):
ALB, ATF3, CALCA, CCHCR1, COL1A1, CRP, DRD2, DRD3, F3, HIF1A, HSPA1B, NOS1AP, NOS3, NTN1, OPRM1, RAB7A, SELENBP1, SHBG, TGFB1, TGFB2, TGFB3, TGFBR1, TGFBR2, TNF
